smooth muscle cell migration (GO:0014909)
Rattus norvegicus, miEAA, GO Annotations indirect mature

microRNAs (4):
rno-miR-1-3p, rno-miR-15b-5p, rno-miR-16-5p, rno-miR-34a-5p
